Organism: Bos taurus
Source: Gene Ontology annotations
Aspect: molecular function
Evidence codes: IBA biological aspect of ancestor; IEA electronic annotation

Genes annotated directly (2):
- ROCK2 (Rho associated coiled-coil containing protein kinase 2): enables, IBA; IEA
- ROCK1 (Rho associated coiled-coil containing protein kinase 1): enables, IBA

GO term: Rho-dependent protein serine/threonine kinase activity
Rho GTPase-dependent catalysis of the reaction: ATP + a protein = ADP + a phosphoprotein.
Identifier: GO:0072518
Synonyms: Rho-associated protein kinase activity; ROCK kinase activity
Parent terms: is a protein serine/threonine kinase activity
